Organism: Mus musculus (genes given as human orthologs)
Source: Harmonizome dataset Allen Brain Atlas Adult Mouse Brain Tissue Gene Expression Profiles
Set type: tissue
Association: gene-tissue associations by differential expression of gene across tissues
Measurement: gene expression by in situ hybridization

High expression (1091):
GLIPR1L2, COX4I2, CCDC63, BZW2, TMEM186, GSX1, CNTFR, LPXN, SAXO2, CD300C, WDR36, ADCK2, ANXA9, CYSRT1, SYCE3, LRRC8A, CHCT1, MPP7, CCDC85A, OR52D1, TDRD9, PCGF1, GRIN2C, MALT1, STMN2,
OOEP, CUL5, C14orf93, NRM, EFNB1, SMC1B, TBX10, ANKS1A, ING3, SCYL1, SREBF1, GRK2, TFAP2A, ARMC7, ZUP1, ADGRF2P, C5orf52, GAS2L3, ZKSCAN3, VEGFC, RPAP2, KAT2B, PCF11, EHD4, C12orf42,
LPAR4, COX6B2, CD28, CCDC117, CWC22, C8B, ERCC6L, E2F7, TEAD1, DHX29, PHF3, NPC2, IFT70A, GNA14, PCDHGB7, KYNU, HMCES, ESAM, SERPINB9, PRR15, BPIFA2, TMC8, SUV39H2, CKM, SFI1,
ZC3H4, HOXB9, FBXW8, TMEM98, ANKIB1, CASS4, WDSUB1, SGMS2, TRPT1, OTOG, ARHGEF19, APEX2, BRD10, RAI2, SOS2, P4HA2, PPM1B, DAB1, TNMD, ADGRG4, GCKR, MORC1, RFX2, GNAT3, LIF,
CCNI, ZNF780A, SAP130, CA7, SYNRG, CD164, ACKR5, SDHAF3, TRARG1, ME3, ZNF175, TMEM245, AADACL4, CYP2F1, TRIM3, MATN3, ST7, DQX1, GLDN, MRPL1, TXLNA, SPATC1, BHLHA9, IL1A, SIRT5,
SCYL3, ADAMTS20, PBXIP1, SCRIB, SUSD6, OR51S1, DNAJC1, COX7A1, SCNN1B, CD200R1L, URB1, HINFP, CPXCR1, LRRC10B, F13A1, OIT3, ACTR6, KCNE2, TCAIM, MRPL55, KRT28, CCPG1, PCCB, SLC36A3, NOL8,
IGFBP2, TMEM95, ZFP36L1, NMNAT2, CLEC16A, DVL3, SHPRH, MYOM2, METTL23, INIP, LAPTM4A, MMP14, GARIN5A, EZR, SLC39A12, RBMX, ARRB1, LSM11, DAZ2, TRPV4, PITPNM1, PAG1, RTEL1, CHST14, TMEM91,
LRRC14, SLC22A14, NKAPL, PLK5, DNM1, PTH1R, HOXD8, PPP1R3D, RPGRIP1, CIMIP5, NRROS, NDP, NUP210, AP5S1, ITGA6, C15orf61, ECRG4, EPHX1, TERT, FZD4, OLFML1, RASA4, EBAG9, GJC3, EMX2,
SVEP1, PKD2L1, MS4A2, HES2, LKAAEAR1, GPR176, ITGB8, SRGAP2, CFAP263, NAALAD2, UNC119B, KCNJ10, GUSB, RASGRP4, PLAG1, MEX3A, RAPGEF3, POLD4, COL27A1, ZNF638, MCUR1, ADA, ATAD2B, FMN1, ZNF717,
IL6, VEGFA, GPRC5C, C1RL, TNFSF12, ANKRD60, KRT4, FBLN5, SOBP, INCENP, CDYL, OTUD7B, SNAI1, NCOA1, CASZ1, DTX2, TRIML1, PABIR1, NOTCH2, NUDT21, ADGRA2, TCN2, NWD1, TWIST1, MRGPRX3,
POU2F3, ESM1, SKA1, CUL2, PARD3, TUSC1, PRXL2C, USP28, GLS2, TNR, ADORA2B, MS4A3, NUP107, MYBPC1, TRAF2, C19orf67, SH2B1, DDAH2, ETV2, ZIC2, FOXJ1, TRIO, MAFB, SLC7A10, TSPO,
PRMT3, TMC7, IL17RD, MRPL17, ARHGEF12, MED12, TRMT9B, CAPRIN1, PPP1R10, BANF1, EIF1AX, COMMD7, HR, KCNK18, HEATR5B, PDX1, F5, ARMH3, NBR1, ARHGAP33, RTL4, DAB2IP, ZNF687, CCDC14, SYNDIG1L,
EOGT, BHLHE23, CCR5, ADGRF3, CHGB, EPM2A, ABCA4, NRXN1, CCL20, SLC16A2, ALS2CL, TSPAN33, NAF1, PLEKHG6, OCLN, OR51B6, YAE1, MOK, LYSMD3, DCUN1D1, NPHP4, ZBTB7A, FAF1, BLNK, LCP1,
OGFRL1, PTH, SLC25A19, CIRSR, CD82, ICMT, TEX13A, MELTF, SYPL1, MREG, NAGPA, EOMES, KIRREL3, LSAMP, UBE2D2, CFAP65, GEN1, NCKAP5, LPP, RPUSD4, ASB2, TMEM154, PRLR, TEDC2, LY6G6C,
OXSM, BRPF1, IMPA1, HIC1, CXCR5, SLC35E4, SSC4D, ACSM2A, PAX2, TKFC, TMEM177, SIL1, FADS6, GML, ZBTB26, TMEM190, MCRS1, RDH5, NMNAT1, U2SURP, CEP295NL, FZD9, ENPP2, USP35, XKR5,
ZCCHC4, TP53INP2, ASTN2, NOBOX, MEI1, INPP5B, FAM219B, C16orf90, ATP1B2, COL4A4, GRID2, RAD51D, TSEN54, TAX1BP3, CFAP91, BCL6, FKBP7, ETFRF1, AP5B1, FOS, OCA2, SIK2, TIFA, SPOP, WNT3,
CTNNA1, ARMH1, A4GNT, CLMP, SHCBP1L, ISX, NTN4, GJA1, XCL1, RNF207, WNT11, UNC13D, FILIP1L, HP, CCDC157, TIMM29, LDAF1, C1orf162, NUP153, NFE2, GOSR1, TMEM204, NDUFS3, TMEM69, CCDC171,
PEX10, SOAT1, CAT, MGAT4A, TEX46, FAM234A, NRN1L, HSD17B12, PLA2G2E, KLB, GGACT, PAX9, LEPR, CDH3, DLX5, SMAD7, ELAVL3, PTAR1, ZSWIM7, BBS9, TNFRSF13B, C12orf60, MKI67, SACK1H, CDC37,
PCDHGB6, NELL1, ATXN2, STAT6, BDKRB1, NFIC, SASH1, CADM3, SELENON, MIF4GD, COL5A3, TOR3A, DUSP5, TMEM120A, QRFP, LNX2, TSSK3, GSTM5, BNIP5, PRCC, RBP1, SOWAHB, ADAMTSL2, RANBP10, NSUN5,
ZNF521, SSPOP, SLC2A10, DUSP13B, MAX, MFRP, PDCL, MPP3, MRS2, WDR62, F2RL3, MRC2, ALKBH4, NREP, IFNE, TMEM232, GP6, SLCO4A1, BAZ1B, FGF20, GID8, DIPK1C, C2orf42, PCNX4, BAX,
SMPDL3A, DENND10, CDC42BPA, HNRNPH2, USH2A, TRNAU1AP, GPR119, PRELID2, RARRES2, CLDN2, IGF2BP2, MYOF, MAGEB1, DPF3, SDF2, ZNF488, LRRC1, USP54, FAM217A, GLB1, FOXP3, PGPEP1, SEPHS2, ZDHHC23, SP110,
ETNK2, VAX2, CHD7, DHDH, KRT23, SEC11C, PCOLCE, CTSC, SALL2, TMEM120B, CLEC6A, MAD2L2, C11orf97, CRACR2A, LRP2BP, WDR76, LURAP1, STX1B, ING5, DTX1, VPS33A, LIM2, ANAPC11, CAPSL, EDN1,
COL8A2, DELE1, MMP24, TTC21A, PSPC1, NOL10, INHBB, IFFO1, CST9L, EPN3, ABHD16B, SARM1, H1-0, LYRM9, GNPNAT1, VARS2, RADIL, MTHFD1L, DIDO1, GNG5, SKI, PLA2G10, ICOS, RBM20, LCORL,
HOMER3, OLIG2, CHRNA9, MDGA1, SFXN4, WFDC2, CRTAP, ZNF474, LOC100507656, TBC1D4, LPAR2, RGL3, WNK2, TAS2R39, FADS3, RUSC2, LRRC39, ST3GAL2, ARHGEF37, GARIN1B, C8orf82, LGALS3, NME6, MNMIP1, TBC1D22B,
TREML2, CCT8L2, VSIG4, NAAA, DOCK9, PSME2, CTBS, MIOS, SEMA3B, IL6ST, TRIM17, OR11L1, FGD3, TMEM72, FOXI1, ARIH2, ZNF790, BCAR3, XKR8, TTLL3, ANKDD1B, ACADVL, C5orf15, SSUH2, CHN2,
TMEM26, PRPF38B, ZIC1, CFAP57, SLC22A4, FNBP1, FAM107A, PRAM1, BUB1, PLEKHG3, MYOD1, NPHS2, EIF2AK4, FBXO40, CDH15, AQP5, BTG1, ZBTB46, DYNLRB2, NKAIN4, SPARC, FRMPD1, EMC7, NALF1, SYNDIG1,
NIFK, BOC, SFXN5, TBC1D7, HIGD1B, AKT2, TAS2R41, CEP76, RIBC1, ZFP69, XYLB, TRAM1, ANKAR, ECM2, PRKCD, CCNT2, CGNL1, POMGNT2, SYNE1, TIGD5, MED23, SPRY1, ADAM2, UNC80, PLCH1,
SLC46A1, ZNF658, GNG13, POU2F1, IL24, PLA2G7, INSM1, ASPH, ST8SIA2, GRXCR2, LAG3, P2RY13, SLC6A17, CDK19, CARD9, KCNC1, ADGRA3, VASN, SLC2A5, JPT2, UFM1, STK17B, CD9, SNRNP40, CORIN,
LIAT1, REC8, CXorf65, TSSC4, CHD8, ANKRD40, UBN2, KCNK10, CCDC126, CARD6, FBXL13, SLC25A31, PIM1, AMOTL2, SLC15A3, TSNAXIP1, FERMT1, SLC25A20, ANXA5, CASQ2, GOLGA1, DAAM1, GOLIM4, ATP2A3, RAD23A,
ZNF354C, CYP4F12, IGFBP7, MORN5, B3GNT7, TAX1BP1, SON, TNS4, FADS1, C10orf62, KLHL3, NUDT7, ATP4A, MTHFR, PRELP, F11R, LOC100130301, SMOX, PALM2AKAP2, CFAP126, MUC6, C1orf115, PCDHGA8, ACE, DGKK,
XCR1, ORC2, CCDC54, ELOVL5, MYADM, SOS1, EXOC3L2, IQSEC3, JHY, SLC71A2, SNRK, PCGF5, SCUBE3, CHRNB2, TTC12, LOC152586, NAV2, UBL3, ATP7A, ADAM11, CXXC5, ELK3, TTC24, C1QTNF5, RASSF8,
NEUROD1, RDH11, KIF23, PRPF4, HSPA5, CBLN3, OSMR, RNH1, PITRM1, PLA2G2F, CNN3, RPS6KA1, FLT3, C1orf21, STYK1, MPHOSPH10, SMC3, OSGIN1, FKBP14, ZHX2, MCM8, STXBP5L, MYO7A, MAPK15, SF3B5,
TMEM212, IL25, GIT2, FOXD3, MTCH2, ZDHHC18, MSANTD4, ACOX2, FAM117A, GJA5, PEAR1, ARNT, FAM184A, BARHL2, TTLL5, TRPM3, DMC1, CCR8, ARL3, HHEX, SIPA1L3, NUDT9, COCH, F9, PHLDB2,
ETNPPL, RGSL1, TJP2, PPP2R1B, PCP2, PAICS, DNM3, CCR6, LSMEM1, TRPC3, RHOC, NAT2, ST8SIA1, SNX5, KRT6B, PVALB, AK7, EDAR, FOXH1, ANKRD16, PROM2, PSD2, FAM20C, BOLA1, PTGIR,
THSD7A, CPAP, PALM, CACNA1S, CA9, TBC1D2B, EVA1C, DCST1, TOB1, IGLON5, ST6GALNAC4, DHRS7, ENTPD2, HNRNPA2B1, OSM, LALBA, EDF1, SAMD14, LMAN2, ANGPTL2, MLLT1, SAMD8, KYAT3, NME8, TAS2R42,
ETV1, LEMD2, MTUS1, MGAT3, COIL, ANKUB1, VWA3B, KCNK7, SAXO4, MESP2, DPCD, COL9A3, IL2RB, RNASE6, KCNJ9, PLA2G5, ZNF605, SYNE2, TRPC7, TAS2R14, SSR4, MR1, RBBP4, H1-6, P2RX3,
PCED1A, ECE1, DGKZ, RSBN1, RHPN2, NEMP1, SLC9A5, HIPK1, PRSS33, INPP1, PHF21B, FLT1, ADAMTS8, H1-8, FKBP9, MICALL1, EBNA1BP2, CCR3, SPTB, TIMP3, CDK6, JMJD8, ADARB1, PPP1R17, FAM107B,
LRRC32, AQP4, PMM2, SLC9A3, COL13A1, TMEM145, CDC42EP1, H4C16, RNASE1, APPL2, DNAJC19, SRM, SLC2A1, CHERP, NELFE, DNAH12, PRPS2, FAM78B, LCAT, PAGR1, AMELY, PGAP6, KNDC1, SSTR3, TTC16,
ZNF473, ZDHHC6, CLDN1, MAPKAPK2, TMEM108, RHOG, SLC12A2, IL17F, RAD21, ETS1, HEPH, BMPR1A, PDE5A, CDK16, URB2, GPR63, CFLAR, ODAD4, EXPH5, FBXL21P, VWC2, PPFIBP1, RHOD, SSH2, SLC16A1,
KLC3, ARHGAP25, HOPX, DDX60, ZER1, WDR54, TEX261, KLHL41, SYVN1, LGMN, KPTN, GRIA4, RNASEH2C, DUSP29, NHERF2, UBXN7, IGFBP5, MTCL1, EPPK1, TAF1C, ACER2, LRRK1, OR1N2, RPAIN, CCDC60,
PADI1, ADAMTS4, CORO2B, HEMK1, CDH17, PLLP, OTUD6B, TPCN1, PPARG, SNX8, LDHC, PTPRB, PROK2, LY6G5C, HOXC5, BCAN, PDP2, GPR33, ADAMTSL5, CASP16P, FAM120A, POMC, SPAG1, DCTD, RELN,
RCAN3, INPP4A, MEDAG, UBXN10, FH, MIA2, SLC10A6, ELMO3, RBM8A, ZCCHC8, POLR3C, MTUS2, SLC25A30, MARCHF8, SERTAD1, CEMIP, KANSL3, LRRD1, MTRR, HMGCS2, ACADS, STAC, RFC2, HDAC1, TAT,
PAXBP1, TIMP4, ABL1, PRR32, CAB39L, WHRN, ADGRG3, C1orf116, POU3F4, GJA8, ALPK2, FSHR, PNPLA3, KRT18, PTBP3, SCAMP4, CDK5RAP2, PDLIM4, ZNF322, STAP2, CBLL1, C9orf78, COX20, KCNJ12, CNST,
PHF10, FXYD1, DRC5, TAS2R4, AMER3, KLF3, ELOVL4, FBXW10, WASHC1, RSPO4, ARL11, KIF16B, CCDC175, COL4A6, NEU1, SLC26A6

Low expression (509):
DCX TNFRSF13C NPHP1 PODNL1 LAMA4 PILRA SLC7A6OS GNG4 HDGFL2 OLFM2 PRSS45P GPA33 LZTS3 HTATIP2 GNGT1 USP27X GABRQ YJU2 TFAP2C VCPKMT RTKN2 CPNE1 USP21 PRKCH ZNF2
C1QB CCNC GOLGA5 GGCX CEACAM20 EDN2 SULT2B1 SSBP4 ISYNA1 OR52B2 ATG9B DLX4 SRR HELT STARD3NL RDH16 PRMT1 SUSD2 SPATS2L TYW3 IL17D LSM1 SMARCA4 RAB40B GABRA2
DNAAF5 C1orf210 BCR SALL1 GMPR SOX12 SACK1F FAM81B CD80 KLHL14 EIF1AD NR5A1 AK2 FFAR3 C1GALT1C1 SPCS2 VEZF1 MECP2 SLC30A1 POLA1 DCP1B ANKRD49 CLSPN MAP3K10 ENTPD8
SDF4 RTL1 GJB3 CD46 SLC7A1 BRD3 AGO2 SACK1B NFRKB DMWD PNLIP RBM22 STX6 ALDH3B1 UBALD1 TMEM50A OBI1 GATA1 SIRT1 ZNF286A EFCC1 GPALPP1 SAG DHX57 LRRC72
SPACA7 GPX5 RHBDD2 CHFR KBTBD4 RNF183 MED11 PTPRG SREK1 PKMYT1 FREM2 OAT CDK15 NTSR2 SCN2A SYF2 RABIF MRTFA SNCAIP C9orf43 TXNDC17 CIDEA FBXW11 SH3YL1 SMARCA5
CNN2 MYH13 CPVL PTGS2 TWNK PSD CNTNAP4 AMHR2 B4GALNT2 HDGFL3 SPPL3 KPNB1 FNDC9 CENPM FAM228A FIS1 SLC24A3 NFKB2 CLCN1 NLRP9 NDC1 AFF4 TFE3 PITX1 RNF111
VPS11 PKD1L1 PTP4A1 AVPR2 MTTP PGAM5 FBXO10 MAP7D3 SERPINA12 ARL16 MID2 LIMCH1 ESR1 SLPI TTC7A SEC61B PLEKHA3 FBXW2 PNRC1 ADAMTS19 FCRL5 PCNP RASGRP2 RAB3GAP1 GPAT4
HERC4 FUBP3 LY9 RGS2 GPR107 ZNF628 JPT1 DUT MCUB ARPC1A GPS1 SPINT4 TCF3 SLC25A29 GPD2 CST7 NME5 FZD10 EGLN3 CREG2 ALX3 PRRC2B VAPA NGB PPP1CB
MMP27 FBXO25 UBE2Q2 CNGB3 ZNF483 OR1Q1 ZNF569 GPR55 SHISA9 PYY MRGPRE PHEX TAC3 MRM2 RBM18 GBX1 SNRPA1 VAMP5 CHSY3 DHX9 ZNF32 LIMS2 NENF CERS4 ADHFE1
NAA15 NUP58 AP2S1 ZFP57 GNGT2 TRUB2 HMX1 WAC DENND1A PNOC GPC2 SENP7 CLEC1A KCNH8 ABI2 NOC2L FGF23 PDPK1 BIRC6 C19orf53 PTK6 NXPH1 CD163 PTPN20 C12orf57
MRPS33 EZH1 KCNA5 IFT54 NFKBID BMP10 PAK6 RALBP1 RAB44 PDE4B PHKA1 INTU TYK2 ARNT2 ZBTB10 ZFP1 MRPL50 SIM2 PRG3 RHOV IRGC NEIL1 PPP1R1A GDF15 SLC1A4
BCOR PALM3 CFP MEOX2 MRPL21 AKT1S1 AGL SF3B1 SLAMF1 RPS6KA4 CFAP20DC IFT172 CHMP1B DONSON CNMD MRPS18C GPX3 PLPP2 HPF1 RXFP3 PPEF1 GABRR1 CGGBP1 NCF4 KCNB1
FCGR2B NHLH1 TRIT1 ADGRA1 PCDH19 FARSB DNAJC14 CCER1 GALNTL5 GRB2 TLL2 TFPI2 TMEM252 PLAUR KALRN CTDSPL2 ARL10 NT5C1B PPM1N SMNDC1 PYCR2 DGUOK RPL21 GABPB1 PSKH1
CA3 PPP6C SMYD3 CSF2RA JCAD ZSCAN30 FANCC APLNR CACNG4 C6orf163 LMLN ZDHHC17 IGSF1 RPL10 ADH4 GPR4 TREM2 AIPL1 SIGIRR GK2 OSCP1 MKNK2 TYRP1 IL1RN ATP6AP1
UBE2N HSD17B6 SYNJ2BP NPB HNRNPAB STYXL2 SMIM7 LTK IFI16 NUDCD2 AZI2 RPS6KL1 MYOCD XIAP SSBP1 HJV ARHGAP39 ABCB11 VARS1 FBLN2 BLM TMTC4 GRM7 TMEM238 DENND3
MTO1 SRD5A1 DCC RHOF CALCB LRRC15 FAM120C SSPN BRD1 XPNPEP1 BOLL MBOAT7 LMOD3 SEMA5B RGS9 TRA2A COX17 TACR1 RTF1 BICD2 KIDINS220 CHMP2A URI1 CNEP1R1 FBXO41
TMOD3 NCAPH2 KCNK2 RBBP9 TOR2A LRP1B RNASE9 TMCO1 SEC11A STRN VPS13C FUT7 LMNA MYEF2 LRRC42 FGFBP1 STARD4 ZFR2 TP53BP1 KIF2C PRPF18 COG3 RASGEF1A ZFYVE16 ANAPC7
FARSA ZHX1 SCN3B NOL6 NOPCHAP1 RAB26 BOK HTR1A TLE1 SMARCA1 SEC31A IHO1 CEP295 PTPRO FAM76A AARSD1 RGS17 CIB2 ARHGAP23 SEMA4B ARMC8 PIK3R5 TMEM179 KDM5A HOXC8
VSTM2B FAM171B SMPD3 EFTUD2 NFATC3 METTL27 ANGPTL3 OPRM1 RNF166 CCNA1 ABI1 LPCAT1 ELFN1 PAM KCTD16 TAB1 CARTPT CDH10 INTS8 PTX3 RPL27A WDR35 VDR SAMD11 MKRN3
RPL5 PHACTR1 LRTM2 STOX1 DBN1 EVA1A NCOA5 CTNS ORMDL1 LY86 SMURF2 DISC1 PNMA5 HNRNPUL2 PAMR1 NPTX2 RHBDL2 CRYGD SLC33A2 LENG9 ACP2 TNFRSF11A EPGN KCNH6 FAT3
SLF2 TMEM126A PIGW LRRC63 DTWD2 PRR3 TMEFF2 WDR6 BRCA2

Gene set: r2 part of dorsal cochlear nucleus
